Organism: Candida albicans SC5314
Source: Gene Ontology annotations
Aspect: biological process
Evidence codes: IEA electronic annotation

Genes annotated directly (1):
- PET9 (ADP/ATP carrier protein): acts upstream of or within, IEA

Further genes annotated to more specific terms (2):
- CAALFM_C209610WA (NAD+ transporter)
- RIM2 (Rim2p)

GO term: nucleotide transmembrane transport
The directed movement of nucleotide across a membrane.
Identifier: GO:1901679
Synonyms: nucleotide membrane transport
Parent terms: is a nucleotide transport; is a transmembrane transport
Child terms with annotated genes: NAD transmembrane transport (1); mitochondrial ADP transmembrane transport (1); pyrimidine nucleotide import into mitochondrion (1); mitochondrial ATP transmembrane transport (1)
